Organism: Rattus norvegicus
Source: Alliance of Genome Resources disease annotations
Evidence codes: IDA direct assay; IEA electronic annotation; IEP expression pattern

Associated genes (107):
- Abcb1a (ATP binding cassette subfamily B member 1A): marker via orthology, IEA based on ABCB1 (Hsa) | implicated via orthology, IEA based on ABCB1 (Hsa) | marker, IEP PMID:24472536
- Abcb1b (ATP-binding cassette, sub-family B member 1B): implicated via orthology, IEA based on ABCB1 (Hsa) | implicated, IDA PMID:16790532 | marker via orthology, IEA based on ABCB1 (Hsa) | marker, IEP PMID:24472536
- Abce1 (ATP binding cassette subfamily E member 1): implicated via orthology, IEA based on ABCE1 (Hsa)
- Adipoq (adiponectin, C1Q and collagen domain containing): marker via orthology, IEA based on ADIPOQ (Hsa)
- Adrb3 (adrenoceptor beta 3): implicated via orthology, IEA based on ADRB3 (Hsa)
- Aicda (activation-induced cytidine deaminase): marker via orthology, IEA based on AICDA (Hsa)
- Aph1b (aph-1 homolog B, gamma secretase subunit): implicated via orthology, IEA based on APH1B (Hsa)
- Aph1bl2 (aph-1 homolog B, gamma secretase subunit like 2): implicated via orthology, IEA based on APH1B (Hsa)
- App (amyloid beta precursor protein): marker via orthology, IEA based on APP (Hsa)
- Atm (ATM serine/threonine kinase): marker via orthology, IEA based on ATM (Hsa)
- Bace1 (beta-secretase 1): marker via orthology, IEA based on BACE1 (Hsa)
- C3 (complement C3): marker via orthology, IEA based on C3 (Hsa)
- Ccl11 (C-C motif chemokine ligand 11): marker via orthology, IEA based on CCL11 (Hsa)
- Ccl12 (C-C motif chemokine ligand 12): marker via orthology, IEA based on CCL2 (Hsa)
- Ccl2 (C-C motif chemokine ligand 2): marker via orthology, IEA based on CCL2 (Hsa)
- Ccl3 (C-C motif chemokine ligand 3): implicated via orthology, IEA based on CCL3L1 (Hsa); IEA based on CCL3 (Hsa)
- Ccl4 (C-C motif chemokine ligand 4): marker via orthology, IEA based on CCL4 (Hsa) | implicated via orthology, IEA based on CCL4L2 (Hsa)
- Ccl5 (C-C motif chemokine ligand 5): implicated via orthology, IEA based on CCL5 (Hsa)
- Ccr2 (C-C motif chemokine receptor 2): implicated via orthology, IEA based on CCR2 (Hsa)
- Ccr5 (C-C motif chemokine receptor 5): marker via orthology, IEA based on CCR5 (Hsa)
- Cd163 (CD163 molecule): marker via orthology, IEA based on CD163 (Hsa)
- Cd209a (CD209a molecule): implicated via orthology, IEA based on CD209 (Hsa)
- Cd209al1 (CD209a molecule like 1): implicated via orthology, IEA based on CD209 (Hsa)
- Cd209al3 (CD209a molecule like 3): implicated via orthology, IEA based on CLEC4M (Hsa); IEA based on CD209 (Hsa), CLEC4M (Hsa)
- Cd209c (CD209c molecule): implicated via orthology, IEA based on CD209 (Hsa)
- Cd209d (CD209d molecule): implicated via orthology, IEA based on CD209 (Hsa)
- Cd209e (CD209e molecule): implicated via orthology, IEA based on CLEC4M (Hsa); IEA based on CD209 (Hsa), CLEC4M (Hsa)
- Cd209el1 (CD209e molecule like 1): implicated via orthology, IEA based on CD209 (Hsa)
- Cd274 (CD274 molecule): marker via orthology, IEA based on CD274 (Hsa)
- Cd40 (CD40 molecule): marker via orthology, IEA based on CD40 (Hsa)
- Cd40lg (CD40 ligand): implicated via orthology, IEA based on CD40LG (Hsa)
- Cd68 (Cd68 molecule): marker via orthology, IEA based on CD68 (Hsa)
- Cdk5 (cyclin-dependent kinase 5): implicated, IDA PMID:28107387
- Clec4m (C-type lectin domain family 4 member M): implicated via orthology, IEA based on CLEC4M (Hsa)
- Cr2 (complement C3d receptor 2): marker via orthology, IEA based on CR2 (Hsa)
- Crp (C-reactive protein): implicated via orthology, IEA based on CRP (Hsa)
- Cx3cr1 (C-X3-C motif chemokine receptor 1): implicated via orthology, IEA based on CX3CR1 (Hsa)
- Cxcl10 (C-X-C motif chemokine ligand 10): marker via orthology, IEA based on CXCL10 (Hsa)
- Cxcl12 (C-X-C motif chemokine ligand 12): implicated via orthology, IEA based on CXCL12 (Hsa)
- Cxcr1 (C-X-C motif chemokine receptor 1): implicated via orthology, IEA based on CXCR1 (Hsa)
- Cyp2b1 (cytochrome P450, family 2, subfamily b, polypeptide 1): implicated via orthology, IEA based on CYP2B6 (Hsa)
- Cyp2b12 (cytochrome P450, family 2, subfamily b, polypeptide 12): implicated via orthology, IEA based on CYP2B6 (Hsa)
- Cyp2b14 (cytochrome P450, family 2, subfamily b, polypeptide 14): implicated via orthology, IEA based on CYP2B6 (Hsa)
- Cyp2b15 (cytochrome P450, family 2, subfamily b, polypeptide 15): implicated via orthology, IEA based on CYP2B6 (Hsa)
- Cyp2b2 (cytochrome P450, family 2, subfamily b, polypeptide 2): implicated via orthology, IEA based on CYP2B6 (Hsa)
- Cyp2b21 (cytochrome P450, family 2, subfamily b, polypeptide 21): implicated via orthology, IEA based on CYP2B6 (Hsa)
- Cyp2b3 (cytochrome P450, family 2, subfamily b, polypeptide 3): implicated via orthology, IEA based on CYP2B6 (Hsa)
- Ephb2 (Eph receptor B2): marker via orthology, IEA based on EPHB2 (Hsa)
- Fas (Fas cell surface death receptor): implicated via orthology, IEA based on FAS (Hsa)
- Fcgr3a (Fc gamma receptor 3A): implicated via orthology, IEA based on FCGR3A (Hsa)
- Gc (vitamin D binding protein): implicated via orthology, IEA based on GC (Hsa)
- H2-m10.6l (histocompatibility 2, M region locus 10.6 like): implicated via orthology, IEA based on HLA-B (Hsa), HLA-C (Hsa)
- Ifng (interferon gamma): implicated via orthology, IEA based on IFNG (Hsa)
- Il10 (interleukin 10): marker via orthology, IEA based on IL10 (Hsa) | implicated via orthology, IEA based on IL10 (Hsa)
- Il15 (interleukin 15): marker via orthology, IEA based on IL15 (Hsa)
- Il18 (interleukin 18): implicated via orthology, IEA based on IL18 (Hsa) | marker via orthology, IEA based on IL18 (Hsa)
- Il21 (interleukin 21): marker via orthology, IEA based on IL21 (Hsa)
- Il21r (interleukin 21 receptor): implicated via orthology, IEA based on IL21R (Hsa)
- Il27 (interleukin 27): marker via orthology, IEA based on IL27 (Hsa)
- Il6 (interleukin 6): marker via orthology, IEA based on IL6 (Hsa)
- Kir3dl1 (killer cell immunoglobulin like receptor, three Ig domains and long cytoplasmic tail 1): implicated via orthology, IEA based on KIR3DS1 (Hsa); IEA based on KIR3DL1 (Hsa), KIR3DS1 (Hsa) | marker via orthology, IEA based on KIR2DL1 (Hsa), KIR2DS4 (Hsa)
- Klrk1 (killer cell lectin like receptor K1): marker via orthology, IEA based on KLRK1 (Hsa)
- Kmt2e (lysine methyltransferase 2E): marker via orthology, IEA based on KMT2E (Hsa)
- Lck (LCK proto-oncogene, Src family tyrosine kinase): implicated, IDA PMID:16828835
- Lepr (leptin receptor): marker via orthology, IEA based on LEPR (Hsa)
- LOC100911252 (peptidyl-prolyl cis-trans isomerase A-like): implicated via orthology, IEA based on PPIA (Hsa)
- LOC103691092 (cytochrome P450 2B9-like): implicated via orthology, IEA based on CYP2B6 (Hsa)
- Mbl2 (mannose binding lectin 2): implicated via orthology, IEA based on MBL2 (Hsa)
- Mfn1 (mitofusin 1): marker via orthology, IEA based on MFN1 (Hsa)
- Mki67 (marker of proliferation Ki-67): implicated via orthology, IEA based on MKI67 (Hsa)
- Mmp1 (matrix metallopeptidase 1): implicated via orthology, IEA based on MMP1 (Hsa)
- Mmp1b (matrix metallopeptidase 1b (interstitial collagenase)): implicated via orthology, IEA based on MMP1 (Hsa)
- Ncr1 (natural cytotoxicity triggering receptor 1): marker via orthology, IEA based on NCR1 (Hsa)
- Nefl (neurofilament light chain): marker via orthology, IEA based on NEFL (Hsa)
- Nefm (neurofilament medium chain): implicated via orthology, IEA based on NEFM (Hsa)
- Oprm1 (opioid receptor, mu 1): marker, IEP PMID:17553897
- Pdcd1 (programmed cell death 1): marker via orthology, IEA based on PDCD1 (Hsa)
- Pla2g2a (phospholipase A2 group IIA): implicated via orthology, IEA based on PLA2G2A (Hsa)
- Plaur (plasminogen activator, urokinase receptor): marker via orthology, IEA based on PLAUR (Hsa)
- Ppia (peptidylprolyl isomerase A): implicated via orthology, IEA based on PPIA (Hsa)
- Ppial4d (peptidylprolyl isomerase A (cyclophilin A)-like 4D): implicated via orthology, IEA based on PPIA (Hsa)
- Prf1 (perforin 1): marker via orthology, IEA based on PRF1 (Hsa)
- RT1-A1 (RT1 class Ia, locus A1): implicated via orthology, IEA based on HLA-B (Hsa), HLA-C (Hsa)
- RT1-A2 (RT1 class Ia, locus A2): implicated via orthology, IEA based on HLA-B (Hsa), HLA-C (Hsa)
- RT1-B (RT1 class II, locus B): implicated via orthology, IEA based on HLA-DQB1 (Hsa)
- RT1-Ba (RT1 class II, locus Ba): implicated via orthology, IEA based on HLA-DQA1 (Hsa)
- RT1-Bb (RT1 class II, locus Bb): implicated via orthology, IEA based on HLA-DQB1 (Hsa)
- RT1-CE1 (RT1 class I, locus1): implicated via orthology, IEA based on HLA-B (Hsa), HLA-C (Hsa)
- RT1-CE11 (RT1 class I, locus CE11): implicated via orthology, IEA based on HLA-B (Hsa), HLA-C (Hsa)
- RT1-CE14 (RT1 class I, locus CE14): implicated via orthology, IEA based on HLA-B (Hsa), HLA-C (Hsa)
- RT1-CE16 (RT1 class I, locus CE16): implicated via orthology, IEA based on HLA-B (Hsa), HLA-C (Hsa)
- RT1-CE2 (RT1 class I, locus CE2): implicated via orthology, IEA based on HLA-B (Hsa), HLA-C (Hsa)
- RT1-Da (RT1 class II, locus Da): marker via orthology, IEA based on HLA-DRA (Hsa)
- RT1-Db1 (RT1 class II, locus Db1): implicated via orthology, IEA based on HLA-DRB1 (Hsa)
- RT1-Db2 (RT1 class II, locus Db2): implicated via orthology, IEA based on HLA-DRB1 (Hsa)
- RT1-M10-ps4 (RT1 class I, locus M10, pseudogene 4): implicated via orthology, IEA based on HLA-B (Hsa), HLA-C (Hsa)
- RT1-M2 (RT1 class Ib, locus M2): implicated via orthology, IEA based on HLA-B (Hsa), HLA-C (Hsa)
- RT1-S3 (RT1 class Ib, locus S3): implicated via orthology, IEA based on HLA-B (Hsa), HLA-C (Hsa)
- Selp (selectin P): marker via orthology, IEA based on SELP (Hsa)
- Serpina1 (serpin family A member 1): implicated via orthology, IEA based on SERPINA1 (Hsa)
- Socs1 (suppressor of cytokine signaling 1): marker via orthology, IEA based on SOCS1 (Hsa)
- Socs3 (suppressor of cytokine signaling 3): marker via orthology, IEA based on SOCS3 (Hsa)
- Sting1 (stimulator of interferon response cGAMP interactor 1): marker via orthology, IEA based on STING1 (Hsa)
- Tlr3 (toll-like receptor 3): implicated via orthology, IEA based on TLR3 (Hsa)
- Tnf (tumor necrosis factor): marker via orthology, IEA based on TNF (Hsa)
- Trem1 (triggering receptor expressed on myeloid cells 1): marker via orthology, IEA based on TREM1 (Hsa)
- Vdr (vitamin D receptor): implicated via orthology, IEA based on VDR (Hsa)

Further genes annotated to more specific terms (10):
Ncr3, Arhgap44, Tnfrsf1a, Cd8a, Ercc2, Cd4, Igf2, Bst2, Tnfrsf1b, Ido1

Disease: human immunodeficiency virus infectious disease
A viral infectious disease that results in destruction of immune system, leading to life-threatening opportunistic infections and cancers, has material basis in Human immunodeficiency virus 1 (Lentivirus humimdef1) or Human immunodeficiency virus 2 (Lentivirus humimdef2), which are transmitted by sexual contact, transmitted by transfer of blood, semen, vaginal fluid, pre-ejaculate, or breast milk, transmitted by congenital method, and transmitted by contaminated needles. The virus infects helper T cells (CD4+ T cells) which are directly or indirectly destroyed, macrophages, and dendritic cells. The infection has symptom diarrhea, has symptom fatigue, has symptom fever, has symptom vaginal yeast infection, has symptom headache, has symptom mouth sores, has symptom muscle aches, has symptom sore throat, and has symptom swollen lymph glands.
Identifier: DOID:526
Synonyms: HIV Infection; HIV Infections; HTLV-III Infection; HTLV III Infections; HTLV-III-LAV Infection; T lymphotropic virus type III infections, human
Parent terms: is a primary immunodeficiency disease; is a Viral Sexually Transmitted Diseases; is a Lentivirus Infections
Child terms with annotated genes: acquired immunodeficiency syndrome (26)
